# Donnai-Barrow syndrome

Organism: Homo sapiens
Source: GenCC gene-disease validity submissions

Genes (1):
- LRP2 (LDL receptor related protein 2): strong (autosomal recessive, Labcorp Genetics (formerly Invitae)) PMID:8710893 PMID:17632512; supportive (autosomal recessive, Orphanet) PMID:20301732; definitive (autosomal recessive, G2P) PMID:17632512 PMID:19577669; strong (autosomal recessive, PanelApp Australia) PMID:17632512; 1 more

Identifier: MONDO:0009104
